Gene list: CAL78
Species: Homo sapiens
Database: Harmonizome dataset CCLE Cell Line Gene Mutation Profiles
Set type: cell line
Association: gene-cell line associations by mutation of gene in cell line
Measurement: gene mutation by hybrid capture sequencing

Genes (84):
- AAK1 (AP2 associated kinase 1)
- ADAM28 (ADAM metallopeptidase domain 28)
- ADGRG4 (adhesion G protein-coupled receptor G4)
- AKAP12 (A-kinase anchoring protein 12)
- AKAP9 (A-kinase anchoring protein 9)
- AURKC (aurora kinase C)
- BCR (BCR activator of RhoGEF and GTPase)
- CCR5 (C-C motif chemokine receptor 5)
- CDK18 (cyclin dependent kinase 18)
- CEP43 (centrosomal protein 43)
- CHD1 (chromodomain helicase DNA binding protein 1)
- CLTCL1 (clathrin heavy chain like 1)
- DPYD (dihydropyrimidine dehydrogenase)
- DRD2 (dopamine receptor D2)
- DST (dystonin)
- DYRK1A (dual specificity tyrosine phosphorylation regulated kinase 1A)
- EDN1 (endothelin 1)
- EIF2B5 (eukaryotic translation initiation factor 2B subunit epsilon)
- EP300 (EP300 lysine acetyltransferase)
- EPHA6 (EPH receptor A6)
- EPS15 (epidermal growth factor receptor pathway substrate 15)
- EXT1 (exostosin glycosyltransferase 1)
- FLI1 (Fli-1 proto-oncogene, ETS transcription factor)
- FMN2 (formin 2)
- FN1 (fibronectin 1)
- FSCB (fibrous sheath CABYR binding protein)
- FYN (FYN proto-oncogene, Src family tyrosine kinase)
- GRIA3 (glutamate ionotropic receptor AMPA type subunit 3)
- GUCY2C (guanylate cyclase 2C)
- ILK (integrin linked kinase)
- ITGB1 (integrin subunit beta 1)
- ITPR2 (inositol 1,4,5-trisphosphate receptor type 2)
- KAT6A (lysine acetyltransferase 6A)
- LATS2 (large tumor suppressor kinase 2)
- LRGUK (leucine rich repeats and guanylate kinase domain containing)
- MAML3 (mastermind like transcriptional coactivator 3)
- MAP2K5 (mitogen-activated protein kinase kinase 5)
- MAP3K1 (mitogen-activated protein kinase kinase kinase 1)
- MAP3K14 (mitogen-activated protein kinase kinase kinase 14)
- MAPKBP1 (mitogen-activated protein kinase binding protein 1)
- MCM3AP-AS1 (MCM3AP antisense RNA 1)
- MECOM (MDS1 and EVI1 complex locus)
- MKNK1 (MAPK interacting serine/threonine kinase 1)
- MSH3 (mutS homolog 3)
- MTUS2 (microtubule associated scaffold protein 2)
- NBN (nibrin)
- NCAM1 (neural cell adhesion molecule 1)
- NCOA3 (nuclear receptor coactivator 3)
- NEK5 (NIMA related kinase 5)
- NFIA (nuclear factor I A)
- NIN (ninein)
- NOTCH2 (notch receptor 2)
- NPM1 (nucleophosmin 1)
- NR1H2 (nuclear receptor subfamily 1 group H member 2)
- NR2F1 (nuclear receptor subfamily 2 group F member 1)
- PCM1 (pericentriolar material 1)
- PDE4DIP (phosphodiesterase 4D interacting protein)
- PDGFRA (platelet derived growth factor receptor alpha)
- PGR (progesterone receptor)
- PIK3C2G (phosphatidylinositol-4-phosphate 3-kinase catalytic subunit type 2 gamma)
- PIK3CG (phosphatidylinositol-4,5-bisphosphate 3-kinase catalytic subunit gamma)
- PKN2 (protein kinase N2)
- PLCG2 (phospholipase C gamma 2)
- PLD1 (phospholipase D1)
- PRAME (PRAME nuclear receptor transcriptional regulator)
- PRKD3 (protein kinase D3)
- PRKDC (protein kinase, DNA-activated, catalytic subunit)
- ROCK1 (Rho associated coiled-coil containing protein kinase 1)
- RPS6KA1 (ribosomal protein S6 kinase A1)
- RPS6KC1 (ribosomal protein S6 kinase C1)
- RPS6KL1 (ribosomal protein S6 kinase like 1)
- SCYL3 (SCY1 like pseudokinase 3)
- SETDB1 (SET domain bifurcated histone lysine methyltransferase 1)
- SOX2 (SRY-box transcription factor 2)
- STK31 (serine/threonine kinase 31)
- TEC (tec protein tyrosine kinase)
- TENM1 (teneurin transmembrane protein 1)
- TGFB2 (transforming growth factor beta 2)
- TP53 (tumor protein p53)
- TRIM33 (tripartite motif containing 33)
- TTN (titin)
- UNC79 (unc-79 subunit of NALCN channel complex)
- VEGFC (vascular endothelial growth factor C)
- ZNF217 (zinc finger protein 217)
